GO term: visceral serous pericardium development
Species: Homo sapiens
Database: Gene Ontology annotations
Description: The progression of the visceral serous pericardium from its formation to the mature structure. The visceral serous pericardium is the inner layer of the pericardium.
Identifier: GO:0061032
Synonyms: epicardium development
Parent terms: is a animal gross anatomical part developmental process; part of pericardium development
Aspect: biological process
Evidence codes: IGI genetic interaction

Genes annotated directly (1):
- WT1 (WT1 transcription factor): involved in, IGI with UniProtKB:P22561 PMID:10101119
